Pec, Kidney
Homo sapiens, singleCellBase

Papers: Single cell transcriptomics identifies focal segmental glomerulosclerosis remission endothelial biomarker
Tissue: Kidney

Markers, PMID 32107344 (5):
- CCN2 (cellular communication network factor 2)
- CLDN1 (claudin 1)
- CRB2 (crumbs cell polarity complex component 2)
- SLC4A11 (solute carrier family 4 member 11)
- VCAM1 (vascular cell adhesion molecule 1)
